PMC3194179__F2
Homo sapiens, Harmonizome dataset PFOCR Pathway Figure Associations 2024

Ingenuity Pathway Analysis identified ERK as the Top network signaling Hub where the shaded shapes indicate the candidate genes from the present study (Pathway Figure Optical Character Recognition, )

Study: PMC3194179
Link: https://pfocr.wikipathways.org/figures/PMC3194179__F2.html
Set type: pathway
Association: protein-pathway associations extracted from figures in published literature
Measurement: association by literature curation

Genes (7):
- CTNND1 (catenin delta 1)
- RANGAP1 (Ran GTPase activating protein 1)
- UCN3 (urocortin 3)
- FER (FER tyrosine kinase)
- NIN (ninein)
- AKAP6 (A-kinase anchoring protein 6)
- MGAT3 (beta-1,4-mannosyl-glycoprotein 4-beta-N-acetylglucosaminyltransferase)
